Structure: right lung caudal lobe lobar bronchus
Species: Mus musculus
Database: Alliance of Genome Resources curated wild-type expression
Identifier: EMAPA:17987
Parent terms: is a right lung lobar bronchus; part of right lung caudal lobe
Child terms with annotated genes: right lung caudal lobe lobar bronchus mesenchyme (1); right lung caudal lobe lobar bronchus epithelium (1)
Aspect: anatomical structure

Genes expressed here (1):
- Akr1c6 (aldo-keto reductase family 1, member C6): (TS23, RNA in situ) PMID:21267068

Further genes annotated to more specific terms (1):
Sfi1
